Organism: Homo sapiens
Source: Enrichr library Rare Diseases GeneRIF Gene Lists
Set type: genes associated with a disease
Resource: https://www.ncbi.nlm.nih.gov/gene/about-generif

Genes (12):
TLR9 TNFRSF8 DEFA1 TOX NOS2 TLR2 GNLY MMP2 FAS TLR4 FOXP3 DEFA3

Set: Parapsoriasis
